# SAFB (scaffold attachment factor B)

Organism: Homo sapiens
Source: ChEA3 tissue library, breast
Content: genes co-expressed with the factor in samples of this tissue

Co-expressed genes (300):
IFITM9P, CARS1P2, SPRED3, PLEKHF1, MYEOV, RP11-589M2.1, HSD11B1L, MCRIP2P1, ZNF607, RPL7P58, AC016582.2, MAP4K1, RP4-673D20.6, CDK11A, PPFIA1, ZNF781, TRMT1, KAT2A, ANKRD13B, ADM5, RP11-396M11.1, SPHK1, SEMA5B, CLEC4F, CDK3,
PPAN, QRICH2, CTD-2554C21.2, LONP1, EIF3K, EVPL, PRR22, YIF1B, ILF3, MSTO1, TSLIG3C, MSH5-SAPCD1, NAT9, SH2B2, B4GALNT4, PI4KAP1, OR7E128P, ARAP1, TRABD, RHBDF2, CHERP, SAPCD1, TNPO2, TAF15, HOOK2,
RPL31P61, AUP1, HNRNPM, CCDC137, MAGED4B, XAB2, SAFB2, CLASRP, PTBP1, SMARCA4, NT5C, PNN, TRMU, CHTF18, FUS, BOP1, CNTROB, HDAC6, GADD45G, RFNG, TCOF1, AGAP6, AC112497.1, PCNT, RP11-22B23.1,
HGS, CEP131, C1orf159, RECQL4, MAP2K7, DCAF15, UBE2O, HEY1, RP11-83A24.1, GLI4, SLC25A27, SCO2, ATAD3B, RP11-496I2.5, DUS1L, USP36, NOP2, SIPA1L3, CSNK1G2, RPS14P4, ARHGDIA, CH507-236L23.2, CH507-338C24.2, SYMPK, ANKRD36,
PTDSS2, RP11-1277A3.2, VARS1, FAM156B, CPSF1, DAZAP1, ARHGEF1, PRPF31, PDCL3P6, GRAMD1A, RAB24, FAAP100, STX4, POLD1, CAPN15, YJU2B, RP11-52B19.1, MICOS13, PALD1, OBSCN, INPPL1, CDK11B, SSRP1, SLC38A10, KNOP1P4,
SGTA, TRAF2, PHRF1, KRT18P5, CCHCR1, U2AF2, SIRT6, STK25, KHSRP, DMAP1, LUC7L3, DGKZ, RAVER1, NDUFA3P4, NEURL4, PQBP1, ZFP41, CCDC124, DHX30, RELT, ATP13A1, TBKBP1, AC009120.3, GIT1, GPS1,
ATAD3A, AMPD2, PSRC1, TJAP1, DDX41, GIGYF1, RP11-231C14.4, OGFR, STX10, CRHR1, GTF2F1, SSBP4, HNRNPA0, CCAR2, DOT1L, FBXL6, THOC6, NLGN2, SLC25A28, SF3A2, MYO9B, PAXX, NOC2L, PPP1R14A, SFSWAP,
CLK2, MTA1, SELENOO, INTS11, CDC37, THOP1, AC002314.4, CARMIL2, OLFM2, DRD4, DDX11, RTEL1, GTPBP3, POLDIP3, RBM10, CCDC86, UCKL1, TMCO6, COL23A1, RPL5P30, ZNF316, CPSF7, SLC25A22, AKAP8L, UNK,
RP4-669P10.19, RP11-34P13.15, TAF6L, EWSR1, HNRNPL, SCRIB, AGER, IFRD2, NKD2, PSMD8, MEN1, ACIN1, CTB-31C7.3, MLLT1, CTBP1, LRRC10B, ERLEC1P1, MICAL1, PNISR, TRMT2A, TYMP, NDUFV1, MSTO2P, MBD3, MTND2P28,
RP11-310A13.2, MIIP, PNKP, NDUFA9P1, NCLN, DGCR8, LMNB2, PPP1R12C, AGGF1P3, HMGXB3, SPATC1L, RRP1, TBCD, RCN1P2, ZNF384, RP11-496H1.1, ABHD16B, COL18A1, KLC2, LAS1L, EML3, RBM6, TTLL4, ZNF692, PTPN23,
TAFAZZIN, FKBP10, PELP1, LRRC45, WIZ, PCBP1, WDR18, DENND4B, LLNLF-173C4.2, PPRC1, PBX2, SUPT5H, EIF3A, HAPLN3, TRIM47, PRKCSH, SMPD4, OTUD5, NUP85, FARSA, ACADVL, ATG4B, TYK2, PRKRIP1, USP21,
CC2D1A, SNRPA, TEPSIN, BAHCC1, NSMF, SNAPC4, SNRNP70, BMS1P22, RP11-274B21.3, GPATCH8, PRICKLE3, MCRIP1, CARM1, NUCLEOLIN, ADGRB1, INPP5E, TUBG2, ZNF598, MROH6, BAG6, CTB-50L17.10, ARAP3, AGAP4, RANGAP1, PDCD11
